arc ant V
Caenorhabditis elegans, Alliance of Genome Resources curated wild-type expression

Embryonic cell of pedigree ABalpapaapa, interface between pharynx and hypodermis, form anterior part of the buccal cavity.

Identifier: WBbt:0004573
Synonyms: ABalpapaapa
Parent terms: is a anterior arcade cell; is a embryonic cell

Genes expressed here (2):
- efn-2 (Ephrin RBD domain-containing protein): (Nematoda Life Stage, in situ reporter) PMID:23979582
- pha-4 (Defective pharyngeal development protein 4): (Nematoda Life Stage, in situ reporter) PMID:31525188
